Organism: Mus musculus
Source: miEAA, miRTarBase mature

microRNAs (1):
mmu-miR-377-3p

microRNA set: Tcf15
